Transcription factor: ZNF408 (zinc finger protein 408)
Species: Homo sapiens
Database: ChEA3 tissue library, breast
Content: genes co-expressed with the factor in samples of this tissue

Co-expressed genes (300):
PHF5AP1, FRMD4B, NCAPH2, HERC3, GFI1, OR8B6P, RP1-168P16.3, RP11-136H13.2, RPSAP18, RPSAP4, PIGHP1, RP11-435F17.3, RP11-747H12.5, OFD1P15Y, CTC-250P20.2, RP11-697H10.1, RPSAP42, RP1-13D10.3, RP11-77K12.1, ZNF807P, MYL6P4, RPL17P2, RP11-574F21.3, F11R, ZNF735,
RP11-24C14.1, RPL21P11, EIF4EP4, RP4-635A23.3, CAMK4, TMEM221, COX4I1P2, HNRNPA1P34, PP2D1, RP11-226L15.1, OR8B7P, AC064836.3, RPL17P44, RP11-690I21.3, THEM7P, TPT1P7, SFT2D3, RP11-290D2.5, RPSAP74, VN1R46P, RP4-725G10.3, ELMO2, RPS7P12, RP11-635N19.2, RP11-97C18.1,
RPL23AP71, RPSAP21, BCL7B, RP13-235E23.1, RP3-399J4.4, NECAP1, TAS2R62P, RP11-397G5.2, SIK3, RP11-184C23.4, CHIAP2, RP11-481E4.1, RP11-618P13.1, RP11-325L12.5, IL6STP1, RP1-317E23.6, PTDSS1, PZP2P, NDUFS3, RP11-956J14.2, SDCBPP3, NUP210L, KLRG1, HNRNPA1P21, RPL10AP3,
ACP4, SYT11, MTND5P2, AC037459.4, RP11-400K9.1, ANGPT4, RP11-108F13.2, ZNF479, USP12PY, TPT1P14, RP11-255H23.2, PPIAP15, TPT1P10, DDX59, RP11-38C17.1, HSPA8P11, RPL3P7, RSPH4A, RPL3P12, RPL32P34, RP11-216N21.1, TOE1, RP11-433P17.1, RP11-646D13.1, DBN1,
AC109815.2, XXYAC-YRM2136_A.2, TMEM170A, HCLS1, AC027612.3, ZNF610, RPL23AP11, CTD-2349P21.1, RP11-574M7.2, NDOR1, RP11-341D18.6, RP11-404O13.4, AC144530.1, RNF40, RPL23AP55, CTD-2160D9.1, RPS20P10, RP11-745A24.1, RP11-307E17.11, RPS24P16, PABPC1P9, TPT1P2, RP11-137N23.1, WDR38, AC092798.2,
ABC7-42391500H16.4, ARFGAP2, AC015688.3, RP5-827C21.1, AC007679.1, GS1-531I17.3, ADNP2, NCBP2AS2, NR1D1, RP1-203P18.1, MED26, RP11-383G10.3, ZNF671, SETD2, RP11-18B3.2, RPSAP76, SEC31A, ZNF721, EEF1DP1, GPR132, RCC1L, RP11-700P18.1, TMCC3, RP11-629B11.4, PLA2G15,
MT1G, TMUB1, ACAP1, HSPH1, RPL23AP74, NOTCH2P1, AC241585.1, CITED2, AC078974.2, RPL21P132, RP11-62J1.3, NDUFB4P10, OR8B1P, ZNF137P, RPL17P33, GOLGA5P1, YWHABP2, MT1H, GPM6B, JUNB, RP11-1H8.1, RP11-98H4.4, RP11-278C7.2, RPL34P31, ATG12P2,
TPT1P5, RP11-62E14.2, KLRC4-KLRK1, RALGAPB, GRM6, CTC-512J14.5, GTF2B, KLRC4, VENTXP4, ASTL, ADGRG5, HNRNPLP2, PRPS1, PPIAP21, AC097713.5, SLX1B, HSPA8P9, RPSAP47, SERBP1P1, RPL3P11, RPL32P9, AC019050.1, ARMCX4, CDC34, CTD-2583A14.9,
ZC3HAV1L, RP11-216N21.2, AGPS, AC007969.5, RAD51, HSP90AA6P, RPS26P43, MTATP6P24, RP4-742C19.12, SUMO4, RP11-391L3.5, RPL3P3, RPSAP49, RP4-539M6.19, B3GALNT2, RP11-252I14.2, RP13-726E6.2, RPL30P7, KMT2C, RPL3P10, TBX21, MTND6P13, RPL23AP68, QRICH1, TPT1P9,
MYO16, SPATA21, RP11-624L12.1, AC004158.1, MTND1P5, RP13-488H8.1, DNAH10, RPS2P35, AC009963.6, RPL23AP19, TVP23CP1, RP11-492I2.1, RP11-111H13.1, RPS15P5, RP11-411B10.4, FO538757.1, SPTBN5, NEFHP1, FAM53C, AC073052.1, PPIAP25, ILKAP, RAC2, PTCH1, TPRX1,
CTB-47B8.1, SMIM35, RP1-4G17.5, DORIP1, RPSAP19, PTGER4, YTHDF2, SLX1A, RP11-536L3.4, RP5-882O7.4, RP11-572F4.1, MTCO1P11, CA11, SPDYE21, SMCO1, FAM197Y2, ZXDA, MKRN9P, RP11-549L6.2, XAB2, TMEM243, HLA-T, RP1-290I10.2, KRT17P6, KATNIP,
ADRA2B, SNRPGP5, HSPA8P4, TNFAIP3, SPDYE18, RP11-106J23.1, RP1-261D10.1, MED11, MAT2A, GZMA, MOV10L1, RP11-613M5.2, RP11-64C12.3, ALG1, KIF9, RP11-223J6.1, RP4-581F12.1, ZNF679, RP11-390K5.1, BICD2, GPR25, CCR8, RP11-2C24.9, CARF, APLF
